Compound: PD084939
Species: Homo sapiens
Database: Probes & Drugs

Targets (4):
- PTGER4 (prostaglandin E receptor 4): biochemical pActivity 5.62
- PTGER2 (prostaglandin E receptor 2): biochemical pActivity 5.39
- PTGER3 (prostaglandin E receptor 3): biochemical pActivity 8.15
- PTGER1 (prostaglandin E receptor 1): biochemical pActivity 4.77
